# negative regulation of post-translational protein modification

Organism: Rattus norvegicus
Source: Gene Ontology annotations
Aspect: biological process
Evidence codes: IEA electronic annotation; ISO sequence orthology

Any process that stops, prevents or reduces the frequency, rate or extent of post-translational protein modification.

Genes annotated directly (4):
- Crtap (cartilage associated protein): involved in, IEA; ISO
- Flcn (folliculin): involved in, IEA; ISO
- P3h1 (prolyl 3-hydroxylase 1): involved in, ISO
- Ube2b (ubiquitin-conjugating enzyme E2B): acts upstream of or within, ISO

Further genes annotated to more specific terms (87):
Adgrb1, Akt1, Arrb2, Atg5, Bag2, Bag5, Bex1, Bex2, Bex3, Bex4, Camlg, Capn3, Cav1, Cdk1, Cdk5, Cep63, Cep78, Chp1, Cops9, Cry1, Ctnnb1, Dcun1d3, Dnaja1, Dnajb2, Dysf,
Fscb, Fyn, Gclc, Gnl3l, Gps2, Gtpbp4, Hdac8, Hmg20a, Hmg20b, Hspa1a, Hspa1b, Isg15, Ivns1abp, Klhl40, Mad2l2, Marchf7, Minar1, Mir101-2, Mir101a, Mir138-1, Mir138-2, Mtor, N4bp1, Nxn, Ogt,
Pabpn1l, Park7, Parp10, Peli3, Per2, Pias3, Pinx1, Plaa, Ppia, Ppial4d, Prkce, Prkcg, Prmt3, Rasd2, Rela, Rps3, Rps3l1, Senp2, Sh3rf2, Sirt7, Spopl, Spry2, Sqstm1, Stk33, Svbp,
Taf1, Tnfaip3, Trim21, Trim44, Tspo, Ttc36, U2af2, Ubxn1, Ufl1, Usp4, Vps28, Wnk1

Identifier: GO:1901874
Synonyms: down regulation of post-translational amino acid modification; down regulation of post-translational modification; down regulation of post-translational protein modification; down regulation of posttranslational amino acid modification; down regulation of posttranslational modification; down regulation of posttranslational protein modification
Parent terms: is a negative regulation of protein modification process; is a regulation of post-translational protein modification
Regulates: negatively regulates post-translational protein modification
Child terms with annotated genes: negative regulation of protein modification by small protein conjugation or removal (87)
